# SNIP1 (Smad nuclear interacting protein 1)

Organism: Homo sapiens
Source: TransmiR v3, ChIP-seq

Level 1: binding at a predicted promoter (27):
- hsa-mir-10395
- hsa-mir-10396a
- hsa-mir-10401
- hsa-mir-1180
- hsa-mir-12122
- hsa-mir-12136
- hsa-mir-1285-2
- hsa-mir-22
- hsa-mir-330
- hsa-mir-3648-1
- hsa-mir-3648-2
- hsa-mir-4420
- hsa-mir-4486
- hsa-mir-4638
- hsa-mir-4648
- hsa-mir-4665
- hsa-mir-4746
- hsa-mir-623
- hsa-mir-661
- hsa-mir-6724-1
- hsa-mir-6724-3
- hsa-mir-6821
- hsa-mir-6825
- hsa-mir-7109
- hsa-mir-7157
- hsa-mir-7976
- hsa-mir-8089

Level 2: binding at a promoter supported by high-throughput data (22):
hsa-mir-5581, hsa-mir-762, hsa-mir-937, hsa-mir-26b, hsa-mir-5091, hsa-mir-6816, hsa-mir-6852, hsa-mir-6874, hsa-mir-6758, hsa-mir-6853, hsa-mir-4721, hsa-mir-499a, hsa-mir-671, hsa-mir-4506, hsa-mir-648, hsa-mir-554, hsa-mir-6516, hsa-mir-3115, hsa-mir-8077, hsa-mir-4654, hsa-mir-548e, hsa-mir-556
